# GO0019005 scf ubiquitin ligase complex

Organism: Mus musculus
Source: miEAA, miRWalk GO mature

microRNAs (17):
mmu-let-7b-5p, mmu-miR-124-3p, mmu-miR-136-5p, mmu-miR-149-5p, mmu-miR-15a-5p, mmu-miR-181a-5p, mmu-miR-223-3p, mmu-miR-25-3p, mmu-miR-26a-5p, mmu-miR-301b-3p, mmu-miR-30e-5p, mmu-miR-324-3p, mmu-miR-340-5p, mmu-miR-362-5p, mmu-miR-425-5p, mmu-miR-541-5p, mmu-miR-9-5p
